L-glutamine:D-fructose-6-phosphate transaminase (isomerizing) activity
Xenopus laevis, Gene Ontology annotations

Catalysis of the reaction: D-fructose 6-phosphate + L-glutamine = D-glucosamine 6-phosphate + L-glutamate.

Identifier: GO:0004360
Synonyms: glucosamine-6-phosphate isomerase (glutamine-forming) activity; glutamine-fructose-6-phosphate transaminase (isomerizing) activity
Parent terms: is a amino acid transaminase activity
Aspect: molecular function
Evidence codes: IEA electronic annotation

Genes annotated directly (1):
- gfpt2.L (glutamine-fructose-6-phosphate transaminase 2 L homeolog): enables, IEA
